Disease: neuroendocrine carcinoma
Species: Homo sapiens
Database: Rat Genome Database disease ontology annotations
Description: A carcinoma that derives from neuroendocrine cells.
Identifier: DOID:1800
Synonyms: neuroendocrine carcinomas
Parent terms: is a neuroendocrine tumor; is a carcinoma
Child terms with annotated genes: Merkel cell carcinoma (4); lung small cell carcinoma (87); vipoma (3); Medullary Carcinomas (6)
Evidence codes: IEP expression pattern

Genes annotated directly (1):
- ENO2 (enolase 2): IEP PMID:15010880

Further genes annotated to more specific terms (98):
- KDM6A (lysine demethylase 6A)
- ACVR1B (activin A receptor type 1B)
- AXIN2 (axin 2)
- CHRNA9 (cholinergic receptor nicotinic alpha 9 subunit)
- GRM8 (glutamate metabotropic receptor 8)
- APOC3 (apolipoprotein C3)
- RARB (retinoic acid receptor beta)
- CREBBP (CREB binding lysine acetyltransferase)
- TTR (transthyretin)
- BCLAF1 (BCL2 associated transcription factor 1)
- GRP (gastrin releasing peptide)
- CHRNA5 (cholinergic receptor nicotinic alpha 5 subunit)
- HBB (hemoglobin subunit beta)
- DIP2C (DIP2 acetate--CoA ligase C (putative))
- SMARCA4 (SWI/SNF related BAF chromatin remodeling complex subunit ATPase 4)
- KHSRP (KH-type splicing regulatory protein)
- INSM1 (INSM transcriptional repressor 1)
- ID2 (inhibitor of DNA binding 2)
- LYRM9 (LYR motif containing 9)
- SATB2 (SATB homeobox 2)
- SOX2 (SRY-box transcription factor 2)
- EP300 (EP300 lysine acetyltransferase)
- PTEN (phosphatase and tensin homolog)
- CDKN1B (cyclin dependent kinase inhibitor 1B)
- RICTOR (RPTOR independent companion of MTOR complex 2)
- HSPA1B (heat shock protein family A (Hsp70) member 1B)
- CHRNB4 (cholinergic receptor nicotinic beta 4 subunit)
- ESR2 (estrogen receptor 2)
- GRIK3 (glutamate ionotropic receptor kainate type subunit 3)
- MYCL (MYCL proto-oncogene, bHLH transcription factor)
- ITGB1 (integrin subunit beta 1)
- COL4A2 (collagen type IV alpha 2 chain)
- RET (ret proto-oncogene)
- CSF3 (colony stimulating factor 3)
- ZDBF2 (zinc finger DBF-type containing 2)
- APOA1 (apolipoprotein A1)
- MYC (MYC proto-oncogene, bHLH transcription factor)
- ATRX (ATRX chromatin remodeler)
- SPA17 (sperm autoantigenic protein 17)
- CHEK2 (checkpoint kinase 2)
- IFNA1 (interferon alpha 1)
- TP73 (tumor protein p73)
- AVP (arginine vasopressin)
- FAT1 (FAT atypical cadherin 1)
- PTK2 (protein tyrosine kinase 2)
- ELAVL2 (ELAV like RNA binding protein 2)
- SST (somatostatin)
- CSF1R (colony stimulating factor 1 receptor)
- MEN1 (menin 1)
- TP53 (tumor protein p53)
- CDYL (chromodomain Y like)
- CYP24A1 (cytochrome P450 family 24 subfamily A member 1)
- FGFR1 (fibroblast growth factor receptor 1)
- CNTNAP2 (contactin associated protein 2)
- NTRK1 (neurotrophic receptor tyrosine kinase 1)
- LAMC2 (laminin subunit gamma 2)
- KMT2A (lysine methyltransferase 2A)
- BCL2 (BCL2 apoptosis regulator)
- NDRG1 (N-myc downstream regulated 1)
- FOXA1 (forkhead box A1)
- MTOR (mechanistic target of rapamycin kinase)
- DNMT3B (DNA methyltransferase 3 beta)
- SLIT2 (slit guidance ligand 2)
- TRPA1 (transient receptor potential cation channel subfamily A member 1)
- CHRNA3 (cholinergic receptor nicotinic alpha 3 subunit)
- RUNX1T1 (RUNX1 partner transcriptional co-repressor 1)
- ASCL1 (achaete-scute family bHLH transcription factor 1)
- XPO5 (exportin 5)
- CCND1 (cyclin D1)
- RAD52 (RAD52 DNA repair protein)
- PRLR (prolactin receptor)
- E2F1 (E2F transcription factor 1)
- KIT (KIT proto-oncogene, receptor tyrosine kinase)
- KIF21A (kinesin family member 21A)
- EEF2 (eukaryotic translation elongation factor 2)
- TMEM132D (transmembrane protein 132D)
- HPGD (15-hydroxyprostaglandin dehydrogenase)
- LAMB3 (laminin subunit beta 3)
- MTHFR (methylenetetrahydrofolate reductase)
- FGFR3 (fibroblast growth factor receptor 3)
- ATM (ATM serine/threonine kinase)
- RASSF8 (Ras association domain family member 8)
- ADCY1 (adenylate cyclase 1)
- SKP2 (S-phase kinase associated protein 2)
- RB1 (RB transcriptional corepressor 1)
- MAX (MYC associated transcriptional regulator X)
- B2M (beta-2-microglobulin)
- LAMA3 (laminin subunit alpha 3)
- CD68 (CD68 molecule)
- COL22A1 (collagen type XXII alpha 1 chain)
- RIMS2 (regulating synaptic membrane exocytosis 2)
- EPHA7 (EPH receptor A7)
- PBRM1 (polybromo 1)
- PLSCR4 (phospholipid scramblase 4)
- CKB (creatine kinase B)
- EGFR (epidermal growth factor receptor)
- PIK3R1 (phosphoinositide-3-kinase regulatory subunit 1)
- KMT2D (lysine methyltransferase 2D)
